CCL27 (Homo sapiens): relations recorded in curated interaction databases

CCL27 interacts with ACKR2 (HPRD) [PMID 11821900]; ATF2 (BIND) [PMID 15546613]; CALCOCO1 (HPRD) [PMID 16344550]; CCL11 (IntAct/BioGRID) [PMID 28381538]; CCL5 (IntAct/BioGRID) [PMID 28381538]; CCR10 (DIP/HPRD) [PMID 10725697, 10781587]; E2F1 (BIND) [PMID 11799067]; E2F4 (BIND) [PMID 11799067, 15525513, 15782160]; JUN (BIND) [PMID 15546613]; KLF17 (IntAct) [PMID 33179750]; MECP2 (BIND) [PMID 14633992]; NCOR1 (BIND) [PMID 15729358]; NCOR2 (BIND) [PMID 15729358]; PF4V1 (IntAct/BioGRID) [PMID 28381538]; PIAS2 (BIND) [PMID 15580267]; POLR2A (BIND) [PMID 15899964]; PPARG (IntAct) [PMID 33179750]; RBL2 (BIND) [PMID 15525513]; RBPJ (IntAct) [PMID 33179750]; SPP1 (HPRD) [PMID 16189514]; STAMBP (HPRD) [PMID 16730941]; TAF1 (BIND) [PMID 15899964]; TFAP2A (IntAct) [PMID 33179750]; TFAP2B (IntAct) [PMID 33179750]; TFAP2E (IntAct) [PMID 33179750].
CCL27 interacts with TNFAIP6 (IntAct) [PMID 27044744]; ZNF18 (IntAct) [PMID 33179750].